Organism: Homo sapiens
Source: Gene Ontology annotations
Aspect: molecular function
Evidence codes: IMP mutant phenotype

Genes annotated directly (1):
- WAPL (WAPL cohesin release factor): enables, IMP PMID:17113138

GO term: ATP-dependent protein-DNA unloader activity
Facilitating the removal of a protein or protein complex from a DNA molecule driven by ATP hydrolysis. This can be achieved for example by introducing non-canonical DNA structures or generating torque to directly inhibit a protein-DNA binding interaction.
Identifier: GO:0140083
Synonyms: ATP-dependent protein-DNA unloading activity; protein-DNA unloading ATPase activity
Parent terms: is a ATP-dependent activity, acting on DNA
